# GOBP_POSITIVE_REGULATION_OF_INFLAMMATORY_RESPONSE

Organism: Homo sapiens
Source: MSigDB 2026.2.Hs, GO biological process

positive regulation of inflammatory response

Members (169):
KARS1, PDE2A, NMI, RIPK1, HYAL2, MDK, TAFA3, CASP1, GBP1, SNX4, MGST2, LGALS2, RPS19, HTR2A, CLOCK, ABCC1, CASP4, C2CD4A, CD81, CCR7, IL1A, CARD8, S100A8, PDCD4, NPY5R,
IFNG, TLR6, LRRK2, CD4, TRAF1, PLCG2, NLRP10, IL21, NINJ1, ZBP1, MMP8, CCL5, PLA2G2A, GZMK, CASP12, ETS1, SERPINE1, MAP3K8, PTGER4, NFKBIA, CCR2, PTGER3, AGT, IL17RA, LDLR,
CREB3L3, CEBPB, OSM, LGALS1, NLRP1, IL1B, MIR22, TLR2, IL18, MIR21, GNA14, TLR7, OSMR, APP, ZDHHC9, CD47, IL23A, CCL1, AGTR1, TNFRSF1A, CASP5, GPSM3, GBP5, CCL3, CCN4,
SETD4, PLA2G7, DDT, VAMP8, CCR1, TNIP1, TLR9, AIM2, ZDHHC5, C2CD4B, MIR144, GPR4, IFI35, CX3CL1, TTBK1, TNF, CEBPA, MIR142, TRADD, GBP3, DHX9, IL12B, DEFB114, NKG7, GBP2,
MIR92A1, IL15, GSDMD, IL13, TRPV4, IL2, STAP1, PARK7, LILRA5, NLRP3, IL33R, FFAR3, IL16, PLA2G3, CAMK2N1, MAPK1, IL1R1, CCL7, IL33, TLR4, LBP, FEM1A, TNFSF11, NFKBIZ, IL1RAP,
TAC1, TLR3, S100A12, ADAM8, NLRP12, NAPEPLD, PYCARD, SYK, TNFRSF11A, LPL, VAMP7, TSLP, IL6ST, TNFSF18, IL6, TNFSF4, CASP3, CCL24, SNCA, NEAT1, S100A9, MIR181B1, NLRP6, MIR206, CCL15,
NUPR1, TRAF2, MAPK13, GRN, FFAR2, WNT5A, TTC1, MAPK3, PTGS2, HLA-E, TGFB1, CD24, TREM2, NLRC4, MIR126, BTK, NAIP, ZP3, STAT3

Exact source: GO:0050729
